Set: GOBP_FLUID_TRANSPORT
Species: Homo sapiens
Database: MSigDB 2026.2.Hs, GO biological process
Description: fluid transport
Exact source: GO:0042044

Members (34):
SLC26A6 CLDN18 CSF2 HAS2 SLC14A1 INPP5K AQP8 AQP7B EDN1 AQP4 SLC5A1 EDNRB PKP1 AQP12B NHERF4 AQP6 UPK3A AHCYL1 AQP10 AQP11 CFTR SLC4A11 AQP1 MIP ITPR1
AQP5 AQP2 HYAL2 AVPR2 AVP AQP3 AQP9 AQP12A AQP7
